MIER complex subunits
Homo sapiens, HGNC gene groups

HDAC complexes repress gene transcription through removing acetyl groups from lysine residues in histone tails. In addition to the deacetylase subunit, these complexes typically contain transcription factor and/or chromatin binding activities. The MIER:HDAC complex has hitherto been poorly characterized. MIER1 unexpectedly co-purifies with an H2A:H2B histone dimer and is also able to bind a complete histone octamer. A larger MIER1:HDAC1:BAHD1:C1QBP complex additionally co-purifies with an intact nucleosome on which H3K27 is either di- or tri-methylated. Together this suggests that the MIER1 complex acts downstream of PRC2 to expand regions of repressed chromatin and could potentially deposit histone octamer onto nucleosome-depleted regions of DNA. References: PMID:28046085, PMID:37099381, PMID:40966515.

Identifier: HGNC group 3798
Parent terms: subgroup of Class I HDAC complexes

Members (7):
- BAHD1 (bromo adjacent homology domain containing 1)
- C1QBP (complement C1q binding protein)
- HDAC1 (histone deacetylase 1)
- HDAC2 (histone deacetylase 2)
- MIER1 (MIER1 transcriptional regulator)
- MIER2 (MIER family member 2)
- MIER3 (MIER family member 3)
